retrograde amnesia
Xenopus tropicalis, Alliance of Genome Resources disease annotations

An amnestic disorder that involves a loss of one's pre-existing memories to conscious recollection.

Identifier: DOID:4543
Synonyms: Pre-Ictal Amnesia; pre-ictal amnesias; Pre Ictal Memory Loss; Pre-Ictal Memory Losses; Retrograde Amnesias; Retrograde Memory Loss
Parent terms: is a amnestic disorder
Evidence codes: IEA electronic annotation

Associated genes (1):
- ptgs2 (prostaglandin-endoperoxide synthase 2): implicated via orthology, IEA based on Ptgs2 (Rno)
